epigenetic regulation of gene expression
Homo sapiens, Harmonizome dataset GO Biological Process Annotations 2023

Any process that modulates the frequency, rate or extent of gene expression; the process is mitotically or meiotically heritable, or is stably self-propagated in the cytoplasm of a resting cell, and does not entail a change in DNA sequence. (Gene Ontology, GO_0040029)

Link: http://amigo.geneontology.org/amigo/term/GO_0040029
Set type: biological process
Association: gene-biological process associations from curated gene annotations
Measurement: association by literature curation

Genes (84):
ARID1A, ARID1B, ASH2L, ATF2, BMI1, BRD7, CGGBP1, CHEK1, CREBZF, CTCF, CTCFL, DIRAS3, DNMT3A, DNMT3L, DPY30, EP300, EPC1, EZH2, EZHIP, FAM47E, GLMN, GLYR1, GPX1, H1-8, H3C1,
HDAC4, HDAC5, HDAC6, HDAC9, HEMK2, IFI16, IGF2, INSL6, KAT2B, KAT7, KDM1B, KMT2A, MACROH2A1, MACROH2A2, MECP2, MEN1, MORC2, MPHOSPH8, MTA1, MTF2, NOC2L, PADI2, PHB1, PHF1, PHF19,
PPHLN1, PPM1D, PRMT7, RBBP5, RBM14, RNF168, RNF2, RNF8, SDR16C5, SGF29, SIRT2, SIRT6, SIRT7, SMARCA4, SMARCB1, SMARCD1, SMYD5, SPHK2, SPI1, SUV39H2, TASOR, TDG, TFAP2C, TP53, TRIM27,
TRIM37, TRMT112, USP21, VPS72, WBP2, WDR5, ZDBF2, ZFP57, ZNF335
